# TGFBR Signaling in Pancreatic Neoplasms

Organism: Homo sapiens
Source: Enrichr library Elsevier Pathway Collection
Set type: genes taking part in a curated pathway
Resource: http://www.transgene.ru/disease-pathways/

Genes (47):
- APAF1 (apoptotic peptidase activating factor 1)
- ATRX (ATRX chromatin remodeler)
- BAX (BCL2 associated X, apoptosis regulator)
- BCL2 (BCL2 apoptosis regulator)
- BRAF (B-Raf proto-oncogene, serine/threonine kinase)
- BRCA1 (BRCA1 DNA repair associated)
- BRCA2 (BRCA2 DNA repair associated)
- CASP3 (caspase 3)
- CASP9 (caspase 9)
- CDK2 (cyclin dependent kinase 2)
- CDK4 (cyclin dependent kinase 4)
- CDKN1A (cyclin dependent kinase inhibitor 1A)
- CDKN1B (cyclin dependent kinase inhibitor 1B)
- CEBPB (CCAAT enhancer binding protein beta)
- CREB1 (cAMP responsive element binding protein 1)
- CYCS (cytochrome c, somatic)
- DAXX (death domain associated protein)
- EGR1 (early growth response 1)
- ELK1 (ETS transcription factor ELK1)
- EP300 (EP300 lysine acetyltransferase)
- FOS (Fos proto-oncogene, AP-1 transcription factor subunit)
- GRB2 (growth factor receptor bound protein 2)
- HRAS (HRas proto-oncogene, GTPase)
- JUN (Jun proto-oncogene, AP-1 transcription factor subunit)
- KRAS (KRas proto-oncogene, GTPase)
- MAP2K1 (mitogen-activated protein kinase kinase 1)
- MAP2K2 (mitogen-activated protein kinase kinase 2)
- MAP2K7 (mitogen-activated protein kinase kinase 7)
- MAP3K5 (mitogen-activated protein kinase kinase kinase 5)
- MAPK1 (mitogen-activated protein kinase 1)
- MAPK10 (mitogen-activated protein kinase 10)
- MAPK3 (mitogen-activated protein kinase 3)
- MAPK8 (mitogen-activated protein kinase 8)
- MAPK9 (mitogen-activated protein kinase 9)
- MYC (MYC proto-oncogene, bHLH transcription factor)
- RAD51 (RAD51 recombinase)
- SHC1 (SHC adaptor protein 1)
- SMAD2 (SMAD family member 2)
- SMAD3 (SMAD family member 3)
- SMAD4 (SMAD family member 4)
- SOS1 (SOS Ras/Rac guanine nucleotide exchange factor 1)
- SP1 (Sp1 transcription factor)
- TGFB1 (transforming growth factor beta 1)
- TGFB2 (transforming growth factor beta 2)
- TGFB3 (transforming growth factor beta 3)
- TGFBR1 (transforming growth factor beta receptor 1)
- TGFBR2 (transforming growth factor beta receptor 2)
